Organism: Homo sapiens
Source: DSigDB
Evidence: approved drug, ChEMBL activity

Targets (7):
- BAZ2B (bromodomain adjacent to zinc finger domain 2B): Potency 50118.7 nM
- CYP1A2 (cytochrome P450 family 1 subfamily A member 2): AC50 19952.6 nM
- CYP2C19 (cytochrome P450 family 2 subfamily C member 19): AC50 6309.57 nM; Potency 6309.6 nM
- CYP2C9 (cytochrome P450 family 2 subfamily C member 9): AC50 3981.07 nM; Potency 3981.1 nM
- CYP2D6 (cytochrome P450 family 2 subfamily D member 6 (gene/pseudogene)): Potency 25118.9 nM; AC50 25118.9 nM
- CYP3A4 (cytochrome P450 family 3 subfamily A member 4)
- KDM4A (lysine demethylase 4A): Potency 35481.3 nM

Compound: piroxicam
